# abnormal compact bone volume

Organism: Mus musculus (genes given as human orthologs)
Source: Harmonizome dataset MPO Gene-Phenotype Associations
Set type: phenotype
Association: gene-phenotype associations from phenotyping studies of knockout mice
Measurement: association by various assays depending on phenotype

any anomaly in the amount of space occupied by compact bone tissue in the skeleton (Mammalian Phenotype Ontology, MP_0010963)

Genes (9):
GALNT3, GATA1, GSK3B, IGHM, JAK1, POSTN, PRDM5, SOST, STAT1

Link: http://www.informatics.jax.org/searches/Phat.cgi?id=MP:0010963
